# loss of gross chromosomal rearrangement during replication fork processing

Organism: Schizosaccharomyces pombe
Source: PomBase single-locus phenotype annotations

A cell phenotype in which the increase in gross chromosomal rearrangements that normally results from processing arrested replication forks is diminished or abolished.

Genes whose perturbation gives this phenotype (2):
- rad52 (DNA recombination mediator Rad52 (previously Rad22)): rad52delta (deletion, gel electrophoresis) PMID:23093942
- rad51 (RecA family recombinase RAD51): rad51delta (deletion, gel electrophoresis) PMID:23093942

Further genes annotated to more specific terms (3):
- pcf1 (histone H3-H4 chaperone, CAF assembly factor (CAF-1) complex subunit A Pcf1)
- pcf3 (CAF assembly factor complex subunit B Pcf3)
- pcf2 (CAF assembly factor complex subunit B Pcf2)

Identifier: FYPO:0003587
Parent terms: is a abnormal replication fork processing
Child terms with annotated genes: loss of template switch-mediated chromosomal rearrangement during replication fork processing (3)
